Organism: Homo sapiens
Source: Gene Ontology annotations
Aspect: molecular function
Evidence codes: EXP inferred from experiment; IBA biological aspect of ancestor; IDA direct assay; IEA electronic annotation

Genes annotated directly (3):
- CLIC1 (CLIC family member 1): enables, EXP PMID:25581026; IEA
- GSTO1 (glutathione S-transferase omega 1): enables, EXP PMID:10783391; IDA PMID:11511179; IEA; IBA
- GSTO2 (glutathione S-transferase omega 2): enables, IDA PMID:15970797; EXP PMID:22522127; IEA; IBA

GO term: glutathione dehydrogenase (ascorbate) activity
Catalysis of the reaction: dehydroascorbate + 2 glutathione = L-ascorbate + glutathione disulfide.
Identifier: GO:0045174
Synonyms: dehydroascorbate reductase activity
Parent terms: is a glutathione disulfide oxidoreductase activity; is a antioxidant activity; is a oxidoreductase activity, acting on a sulfur group of donors, quinone or similar compound as acceptor
